Set: wounds
Species: Homo sapiens
Database: Harmonizome dataset GeneRIF Biological Term Annotations
Set type: biological term
Association: gene-biological term associations from literature-supported statements describing functions of genes
Measurement: association by literature curation

Genes (47):
- THBD (thrombomodulin)
- TGFB1 (transforming growth factor beta 1)
- IL10 (interleukin 10)
- POMC (proopiomelanocortin)
- XDH (xanthine dehydrogenase)
- MC1R (melanocortin 1 receptor)
- HIF1A (hypoxia inducible factor 1 subunit alpha)
- HGF (hepatocyte growth factor)
- APCS (amyloid P component, serum)
- NTS (neurotensin)
- AKT1 (AKT serine/threonine kinase 1)
- CXCL11 (C-X-C motif chemokine ligand 11)
- CTNNB1 (catenin beta 1)
- MTOR (mechanistic target of rapamycin kinase)
- INPPL1 (inositol polyphosphate phosphatase like 1)
- VOPP1 (VOPP1 WW domain binding protein)
- C3 (complement C3)
- TMSB4X (thymosin beta 4 X-linked)
- DEFB103B (defensin beta 103B)
- IL1B (interleukin 1 beta)
- HBA1 (hemoglobin subunit alpha 1)
- FBRS (fibrosin)
- CADM1 (cell adhesion molecule 1)
- EPO (erythropoietin)
- EGFR (epidermal growth factor receptor)
- SELP (selectin P)
- TP63 (tumor protein p63)
- FGF2 (fibroblast growth factor 2)
- TAC1 (tachykinin precursor 1)
- TGFB3 (transforming growth factor beta 3)
- LAMA3 (laminin subunit alpha 3)
- CAMP (cathelicidin antimicrobial peptide)
- RHBDL2 (rhomboid like 2)
- MMP1 (matrix metallopeptidase 1)
- HOXD3 (homeobox D3)
- SDC1 (syndecan 1)
- IL1A (interleukin 1 alpha)
- MYLK (myosin light chain kinase)
- TFF3 (trefoil factor 3)
- NLRP3 (NLR family pyrin domain containing 3)
- VEGFA (vascular endothelial growth factor A)
- EIF4EBP1 (eukaryotic translation initiation factor 4E binding protein 1)
- LGALS3 (galectin 3)
- ADAM12 (ADAM metallopeptidase domain 12)
- MYC (MYC proto-oncogene, bHLH transcription factor)
- ELANE (elastase, neutrophil expressed)
- AZU1 (azurocidin 1)
